Disease: Familial hemophagocytic lymphohistiocytosis
Species: Homo sapiens
Database: Orphanet rare diseases and associated genes
Description: Familial Hemophagocytic lymphohistiocytosis (FHL) is a rare primary immunodeficiency characterized by a macrophage activation syndrome with an onset usually occurring within a few months or less common several years after birth.
Identifier: ORPHA:540
Parent terms: is a Rare immune disease with inflammatory bowel disease; is a Inherited cancer-predisposing lymphoproliferative syndrome; is a Primary hemophagocytic lymphohistiocytosis without hypopigmentation; is a Brain inflammatory disease

Associated genes (4):
- PRF1 (perforin 1): disease-causing germline mutation(s), PMID:11179007
- STX11 (syntaxin 11): disease-causing germline mutation(s), PMID:11179007
- STXBP2 (syntaxin binding protein 2): disease-causing germline mutation(s), PMID:11179007
- UNC13D (unc-13 homolog D): disease-causing germline mutation(s), PMID:11179007
